Organism: Homo sapiens
Source: miEAA, miRTarBase mature

microRNAs (69):
hsa-miR-10b-3p, hsa-miR-122-5p, hsa-miR-143-5p, hsa-miR-190a-5p, hsa-miR-190b-5p, hsa-miR-193b-5p, hsa-miR-197-3p, hsa-miR-203b-3p, hsa-miR-2115-3p, hsa-miR-216b-5p, hsa-miR-24-3p, hsa-miR-3123, hsa-miR-3135b, hsa-miR-3170, hsa-miR-3187-3p, hsa-miR-335-5p, hsa-miR-3612, hsa-miR-3652, hsa-miR-3663-5p, hsa-miR-3675-5p, hsa-miR-3689a-5p, hsa-miR-3689b-5p, hsa-miR-3689e, hsa-miR-3689f, hsa-miR-378a-5p,
hsa-miR-411-5p, hsa-miR-4284, hsa-miR-4311, hsa-miR-4430, hsa-miR-4435, hsa-miR-4443, hsa-miR-4635, hsa-miR-4680-5p, hsa-miR-4691-5p, hsa-miR-4701-5p, hsa-miR-4716-5p, hsa-miR-4755-3p, hsa-miR-4781-3p, hsa-miR-4793-5p, hsa-miR-488-3p, hsa-miR-500b-3p, hsa-miR-504-3p, hsa-miR-5193, hsa-miR-5196-3p, hsa-miR-548s, hsa-miR-5680, hsa-miR-5693, hsa-miR-5698, hsa-miR-588, hsa-miR-6131,
hsa-miR-650, hsa-miR-6515-5p, hsa-miR-660-3p, hsa-miR-6751-5p, hsa-miR-6752-5p, hsa-miR-6790-3p, hsa-miR-6792-3p, hsa-miR-6803-5p, hsa-miR-6821-3p, hsa-miR-6835-5p, hsa-miR-6842-5p, hsa-miR-6855-5p, hsa-miR-6870-3p, hsa-miR-6879-3p, hsa-miR-6890-5p, hsa-miR-7110-5p, hsa-miR-7158-3p, hsa-miR-7158-5p, hsa-miR-92a-3p

microRNA set: HACD4
